Curated Gene Ontology annotations of one organism
Evidence codes: EXP inferred from experiment; IPI physical interaction; ISS sequence or structural similarity

exo-oligoalginate lyase activity (molecular function, GO:0052764)
- alg17C (Exo-oligoalginate lyase): enables, EXP PMID:24478312; enables, EXP PMID:22281843

identical protein binding (molecular function, GO:0042802)
- Sde_3323 (Cadherin domain-containing protein): enables, IPI with UniProtKB:Q21FF1 PMID:20023015
- Sde_0798 (Cadherin domain-containing protein): enables, IPI with UniProtKB:Q21ML9 PMID:20023015

protein binding (molecular function, GO:0005515)
- Sde_3323: enables, IPI with UniProtKB:Q21ML9 PMID:20023015
- Sde_0798: enables, IPI with UniProtKB:Q21FF1 PMID:20023015

protein homodimerization activity (molecular function, GO:0042803)
- hemF (Oxygen-dependent coproporphyrinogen-III oxidase): enables, ISS

Organism: Saccharophagus degradans 2-40
